GO term: meiotic telomere tethering at nuclear periphery
Species: Schizosaccharomyces pombe
Database: Gene Ontology annotations
Description: The process in which a telomere is maintained in a specific location at the nuclear periphery, as part of a meiotic cell cycle.
Identifier: GO:0044821
Parent terms: is a telomere tethering at nuclear periphery; is a meiotic telomere clustering
Child terms with annotated genes: meiotic attachment of telomere to nuclear envelope (2)
Aspect: biological process
Evidence codes: IMP mutant phenotype

Genes annotated directly (2):
- bqt4 (integral nuclear inner membrane protein Bqt4): involved in, IMP PMID:30462301
- rik1 (CLRC ubiquitin ligase complex WD repeat protein Rik1): involved in, IMP PMID:15197176

Further genes annotated to more specific terms (1):
- taz1 (telomere length regulator)
